Cell type: dendritic cell type 3 (DC3), bonemarrow pelvis
Species: Homo sapiens
Database: Human Reference Atlas ASCT+B tables
Located in: Bone marrow
Organ: bonemarrow pelvis
References: DOI: 10.1002/cyto.a.23724

Gene markers (7):
CD163 CD1C CD36 CLEC10A FCER1A S100A8 S100A9

Protein markers (9):
CD14- CD3- CD56- CD19- CD123+ CD16- CD303+ HLA-DR+ CD11c-
